Organism: Mus musculus
Source: Gene Ontology annotations
Aspect: biological process
Evidence codes: IBA biological aspect of ancestor; IDA direct assay; IEA electronic annotation; IGI genetic interaction; IMP mutant phenotype; ISO sequence orthology; ISS sequence or structural similarity

Genes annotated directly (10):
- Stxbp3 (syntaxin binding protein 3): involved in, IEA; ISO
- Pou5f1 (POU domain, class 5, transcription factor 1): acts upstream of or within, IDA PMID:2357966
- Adra2a (adrenergic receptor, alpha 2a): involved in, ISO; IEA
- Syt4 (synaptotagmin IV): involved in, ISO; IEA
- Rest (RE1-silencing transcription factor): involved in, ISS; ISO
- Rap1b (RAS related protein 1b): acts upstream of or within, IGI with Rap1a (negatively regulates calcium-ion regulated exocytosis) PMID:23616533
- Gnai2 (G protein subunit alpha i2): involved in, ISO; IEA
- Cbarp (calcium channel, voltage-dependent, beta subunit associated regulatory protein): involved in, IMP PMID:24751537; IBA
- Notch1 (notch 1): acts upstream of or within, IMP (negatively regulates calcium-ion regulated exocytosis) PMID:19251639
- Trim9 (tripartite motif-containing 9): involved in, ISO

Further genes annotated to more specific terms (1):
Cdk5

GO term: negative regulation of calcium ion-dependent exocytosis
Any process that stops, prevents, or reduces the frequency, rate or extent of calcium ion-dependent exocytosis.
Identifier: GO:0045955
Synonyms: down regulation of calcium ion-dependent exocytosis; down-regulation of calcium ion-dependent exocytosis; downregulation of calcium ion-dependent exocytosis
Parent terms: is a regulation of calcium ion-dependent exocytosis; is a negative regulation of regulated secretory pathway
Regulates: negatively regulates calcium-ion regulated exocytosis
Child terms with annotated genes: negative regulation of calcium ion-dependent exocytosis of neurotransmitter (1); negative regulation of dense core granule exocytosis (2)
